# Multiple gastric polyps

Organism: Homo sapiens
Source: Human Phenotype Ontology gene annotations

Genes with this phenotype in their diseases (7):
- APC (APC regulator of Wnt signaling pathway): Attenuated familial adenomatous polyposis (ORPHA:220460, frequent); familial adenomatous polyposis 1 (OMIM:175100, frequent); Familial adenomatous polyposis (ORPHA:733, frequent)
- BMPR1A (bone morphogenetic protein receptor type 1A): Generalized juvenile polyposis/juvenile polyposis coli (ORPHA:329971, occasional); juvenile polyposis syndrome (OMIM:174900, frequent)
- ENG (endoglin): Generalized juvenile polyposis/juvenile polyposis coli (ORPHA:329971, occasional)
- MSH3 (mutS homolog 3): MSH3-related polyposis (ORPHA:480536, frequent)
- SMAD4 (SMAD family member 4): Generalized juvenile polyposis/juvenile polyposis coli (ORPHA:329971, occasional); juvenile polyposis syndrome (OMIM:174900, frequent)
- STK11 (serine/threonine kinase 11): Peutz-Jeghers syndrome (OMIM:175200, 1/1)
- TREX1 (three prime repair exonuclease 1): Aicardi-Goutieres syndrome 1 (OMIM:225750)

Identifier: HP:0004394
Parent terms: is a Neoplasm of the stomach
